Compound: nalorphine
Species: Rattus norvegicus
Database: DrugCentral

Targets (4):
- Oprd1 (opioid receptor, delta 1): pEC50 8.82; gpcr
- Oprk1 (opioid receptor, kappa 1): pEC50 8.82; gpcr
- Oprm1 (opioid receptor, mu 1): pKi 8.7; gpcr
- Sigmar1 (sigma non-opioid intracellular receptor 1): pEC50 8.82; gpcr
